# negative regulation of cation channel activity

Organism: Homo sapiens
Source: Harmonizome dataset GO Biological Process Annotations 2025
Set type: biological process
Association: gene-biological process associations from curated gene annotations
Measurement: association by literature curation

Any process that stops, prevents or reduces the frequency, rate or extent of cation channel activity. (Gene Ontology, GO_2001258)

Genes (22):
UCMA, CALM3, KCNQ1, GSTM2, EPX, TRDN, MMP9, CACNA1F, GNB5, CLIC2, KCNE3, CBARP, FMR1, SRI, CASQ2, UBQLN1, KCNAB1, GSTO1, GPR35, CALM1, CRHR1, CALM2

Link: http://amigo.geneontology.org/amigo/term/GO:2001258
